RNA5S6 (Homo sapiens): relations recorded in curated interaction databases

RNA5S6 interacts with TRIM25 (BioGRID) [PMID 29117863].